INFIGRATINIB PHOSPHATE
Homo sapiens, DGIdb

Targets (4):
- FGFR1 (fibroblast growth factor receptor 1): inhibitor; ChEMBL
- FGFR2 (fibroblast growth factor receptor 2): inhibitor; ChEMBL
- FGFR3 (fibroblast growth factor receptor 3): inhibitor; ChEMBL
- FGFR4 (fibroblast growth factor receptor 4): inhibitor; ChEMBL
